Organism: Homo sapiens
Source: miEAA, NPInter mature

microRNAs (31):
hsa-miR-103a-2-5p, hsa-miR-125a-3p, hsa-miR-1271-3p, hsa-miR-1298-5p, hsa-miR-1306-3p, hsa-miR-133b, hsa-miR-138-2-3p, hsa-miR-146a-3p, hsa-miR-146b-5p, hsa-miR-149-3p, hsa-miR-182-3p, hsa-miR-195-3p, hsa-miR-200b-5p, hsa-miR-200c-3p, hsa-miR-212-5p, hsa-miR-214-5p, hsa-miR-218-1-3p, hsa-miR-331-3p, hsa-miR-409-5p, hsa-miR-429, hsa-miR-452-3p, hsa-miR-4676-3p, hsa-miR-485-3p, hsa-miR-490-3p, hsa-miR-665,
hsa-miR-6884-5p, hsa-miR-7153-5p, hsa-miR-760, hsa-miR-892c-3p, hsa-miR-9-5p, hsa-miR-96-5p

microRNA set: ERICH1
